STK24 (serine/threonine kinase 24)
Homo sapiens, PTMsigDB

Category: kinase substrate sites from in vitro kinase-to-phosphosite screens

Substrates and sites (93):
- TPI1 (triosephosphate isomerase 1): T28
- CCT3 (chaperonin containing TCP1 subunit 3): T421
- PPIA (peptidylprolyl isomerase A): S51
- RPS20 (ribosomal protein S20): T6
- RPS14 (ribosomal protein S14): T140
- DSP (desmoplakin): T61
- CKB (creatine kinase B): S128
- NUCLEOLIN (nucleolin multifunctional protein): S595; T584; T587
- EIF5 (eukaryotic translation initiation factor 5): T227
- HSP90AA1 (heat shock protein 90 alpha family class A member 1): S476; T109; T624
- SNRPD1 (small nuclear ribonucleoprotein D1 polypeptide): S59; T57
- HNRNPH3 (heterogeneous nuclear ribonucleoprotein H3): S167
- TKT (transketolase): S3
- ACTN4 (actinin alpha 4): S507; T69
- EIF2S3 (eukaryotic translation initiation factor 2 subunit gamma): T41
- ENO1 (enolase 1): T100
- RPL3 (ribosomal protein L3): S265
- RCC2 (regulator of chromosome condensation 2): T20
- PKM (pyruvate kinase M1/2): S77
- SNRNP27 (small nuclear ribonucleoprotein U4/U6.U5 subunit 27): S132
- EIF3J (eukaryotic translation initiation factor 3 subunit J): T33
- VCP (valosin containing protein): S770
- HSPD1 (heat shock protein family D (Hsp60) member 1): S67; T61
- ACTN1 (actinin alpha 1): T424; T426
- KHDRBS1 (KH RNA binding domain containing, signal transduction associated 1): S29
- TARS1 (threonyl-tRNA synthetase 1): T657
- CAPZB (capping actin protein of muscle Z-line subunit beta): S245; T186
- RPL24 (ribosomal protein L24): S7
- CLINT1 (clathrin interactor 1): T271
- RPL12 (ribosomal protein L12): T128
- MYH9 (myosin heavy chain 9): S1915; S1892
- NAP1L4 (nucleosome assembly protein 1 like 4): T58
- RPS29 (ribosomal protein S29): S9
- MTA2 (metastasis associated 1 family member 2): T453
- PA2G4 (proliferation-associated 2G4): S267
- PEBP1 (phosphatidylethanolamine binding protein 1): T101
- RAN (RAN, member RAS oncogene family): S150
- RPL26 (ribosomal protein L26): S9; S12
- H3-5 (H3.5 histone): T45
- FXR2 (FMR1 autosomal homolog 2): T610
- PABPC1 (poly(A) binding protein cytoplasmic 1): S322; T319; T379
- PDCD4 (programmed cell death 4): S49
- LARS1 (leucyl-tRNA synthetase 1): T721
- ANXA5 (annexin A5): S116; T8; T111
- PCBP1 (poly(rC) binding protein 1): S111
- RPL4 (ribosomal protein L4): T287
- RPS2 (ribosomal protein S2): T285
- STK24 (serine/threonine kinase 24): S388; T428
- GIGYF2 (GRB10 interacting GYF protein 2): S189
- HNRNPA1 (heterogeneous nuclear ribonucleoprotein A1): S158
- EPRS1 (glutamyl-prolyl-tRNA synthetase 1): T745
- TUFM (Tu translation elongation factor, mitochondrial): T107; T430
- UBAP2L (ubiquitin associated protein 2 like): S349; T350
- CDC42 (cell division cycle 42): T161
- HNRNPU (heterogeneous nuclear ribonucleoprotein U): T535
- RPL8 (ribosomal protein L8): T143
- HSP90AB1 (heat shock protein 90 alpha family class B member 1): T637
- MCM4 (minichromosome maintenance complex component 4): T859
- RPL5 (ribosomal protein L5): S230
- EEF2 (eukaryotic translation elongation factor 2): S38
- CHERP (calcium homeostasis endoplasmic reticulum protein): S904
- HMGB1 (high mobility group box 1): T22
- SRSF2 (serine and arginine rich splicing factor 2): S2
- RPL28 (ribosomal protein L28): T89
- CTNND1 (catenin delta 1): S230
- PPFIA1 (PPFI scaffold protein A1): T572
- KRAS (KRas proto-oncogene, GTPase): T158
- RPS17 (ribosomal protein S17): S115
- HNRNPUL1 (heterogeneous nuclear ribonucleoprotein U like 1): S398; T393
- SERPINB1 (serpin family B member 1): S72
- GLCCI1 (glucocorticoid induced 1): S223
- DNAJC9 (DnaJ heat shock protein family (Hsp40) member C9): S215
- H1-2 (H1.2 linker histone, cluster member): S2; T4
- CCT5 (chaperonin containing TCP1 subunit 5): S51
- POP1 (POP1 ribonuclease P/MRP subunit): T103
- PTGES3 (prostaglandin E synthase 3): S85
- RPS3 (ribosomal protein S3): S104
- RPL10A (ribosomal protein L10a): S2; S3
- LUC7L2 (LUC7 like 2, pre-mRNA splicing factor): T17
- SBF1 (SET binding factor 1): S1142; T1138
- PGAM1 (phosphoglycerate mutase 1): S189
- PRDX1 (peroxiredoxin 1): T18
- H1-4 (H1.4 linker histone, cluster member): S55
- PLIN3 (perilipin 3): S163
- INF2 (inverted formin 2): T1206
- ALDOA (aldolase, fructose-bisphosphate A): T119
- PPA1 (inorganic pyrophosphatase 1): T246
- PSMD4 (proteasome 26S subunit ubiquitin receptor, non-ATPase 4): T264
- TJP1 (tight junction protein 1): T1087
- SLK (STE20 like kinase): T1202
- RPS8 (ribosomal protein S8): S159
- NUFIP2 (nuclear FMR1 interacting protein 2): S655
- ANXA2 (annexin A2): S22; T3
